# rno-miR-6320

Organism: Rattus norvegicus
Source: miRDB v6.0
Method: targets predicted by MirTarget, scored from 50 to 100; a score above 80 is most likely real

Predicted targets, score 80 to 90 (39):
- Aars1 (alanyl-tRNA synthetase 1)
- Asb3 (ankyrin repeat and SOCS box-containing 3)
- Bicd2 (BICD cargo adaptor 2)
- C4h3orf22 (similar to human chromosome 3 open reading frame 22)
- Cisd1 (CDGSH iron sulfur domain 1)
- Ddit4 (DNA-damage-inducible transcript 4)
- Dnm3 (dynamin 3)
- Eeig2 (EEIG family member 2)
- Eif4g2 (eukaryotic translation initiation factor 4, gamma 2)
- Elac2 (elaC ribonuclease Z 2)
- Gnl3 (G protein nucleolar 3)
- Grip1 (glutamate receptor interacting protein 1)
- Gstm4 (glutathione S-transferase mu 4)
- Hnrnpf (heterogeneous nuclear ribonucleoprotein F)
- Hsh2d (hematopoietic SH2 domain containing)
- Ik (IK cytokine)
- Itga8 (integrin subunit alpha 8)
- Kat7 (lysine acetyltransferase 7)
- Lrrc39 (leucine rich repeat containing 39)
- Naa11 (N(alpha)-acetyltransferase 11, NatA catalytic subunit)
- Pecr (peroxisomal trans-2-enoyl-CoA reductase)
- Pex14 (peroxisomal biogenesis factor 14)
- Pigh (phosphatidylinositol glycan anchor biosynthesis, class H)
- Pik3c2g (phosphatidylinositol-4-phosphate 3-kinase, catalytic subunit type 2 gamma)
- Prg4 (proteoglycan 4)
- Rab9b (RAB9B, member RAS oncogene family)
- Rbsn (rabenosyn, RAB effector)
- Rhpn2 (rhophilin, Rho GTPase binding protein 2)
- Septin7 (septin 7)
- Sipa1l2 (signal-induced proliferation-associated 1 like 2)
- Smndc1 (survival motor neuron domain containing 1)
- Sord (sorbitol dehydrogenase)
- Stag3 (STAG3 cohesin complex component)
- Tdh (L-threonine dehydrogenase)
- Tm6sf1 (transmembrane 6 superfamily member 1)
- Tmco1 (transmembrane and coiled-coil domains 1)
- Usp16 (ubiquitin specific peptidase 16)
- Vwc2 (von Willebrand factor C domain containing 2)
- Zdhhc21 (zDHHC palmitoyltransferase 21)

Predicted targets, score 90 to 100 (17):
- Chmp1b (charged multivesicular body protein 1B)
- Cttn (cortactin)
- Cyrib (CYFIP related Rac1 interactor B)
- Ect2 (epithelial cell transforming 2)
- Eif4e3 (eukaryotic translation initiation factor 4E family member 3)
- Itln1 (intelectin 1)
- Kcns3 (potassium voltage-gated channel, modifier subfamily S, member 3)
- Kifc3 (kinesin family member C3)
- Lrrc40 (leucine rich repeat containing 40)
- Ogn (osteoglycin)
- Plcl1 (phospholipase C-like 1)
- Rdx (radixin)
- Slc20a1 (solute carrier family 20 member 1)
- Slc45a2 (solute carrier family 45, member 2)
- Slc8a1 (solute carrier family 8 member A1)
- Srpk1 (SRSF protein kinase 1)
- Zfp68 (zinc finger protein 68)

Transcript models since retired from RefSeq, score 80 or more (1):
NM_053738
